# SK-N-MC

Organism: Homo sapiens
Source: Enrichr library DepMap WG CRISPR Screens Broad CellLines 2019
Set type: genes whose CRISPR knockout reduces the fitness of a cancer cell line
Resource: https://depmap.org/

Genes (296):
ABCG1, ABHD2, ALG12, ANGPTL6, ANKRD17, APC, API5, ARF1, ARF6, ASF1B, ASNS, ASPRV1, ATP1B3, ATP5MC1, ATP5MGL, BCL2, BCL2L2, BEND3, BLTP2, BORCS8, BRD2, BRMS1, BTF3, C12orf56, C16orf96,
C19orf67, CAB39, CAND1, CASC3, CAST, CBLN1, CCDC137, CCDC78, CCNL2, CD5, CDC42SE1, CDK12, CEACAM16, CENPP, CEP85L, CEP97, CHTF18, CHTOP, CIT, CKAP2, CLK2, CLTB, CNEP1R1, COG6, COIL,
COX4I1, COX6A1, COXFA4, CPLANE2, CSH2, CSNK2A3, CTAGE9, CTDNEP1, CTXN1, CUL7, CWC25, CYP4F11, DDN, DDX19B, DDX39B, DERL2, DEXI, DNAAF5, DNAJB12, DPH1, DPH2, DPPA5, DSCC1, DYRK1A, E2F3,
EEF1AKMT2, EIF2AK4, ELOF1, EPC2, ERMN, EXT1, EXT2, FAAP100, FABP5, FAM120A2P, FAM174C, FAM229A, FBN3, FBXO42, FBXW11, FCGR1BP, FIBP, FLI1, FTH1, FURIN, FZR1, GEMIN2, GGT1, GLRX3, GNPTAB,
GON4L, GOT2, GPI, GPR61, GSDMD, H2AC18, H2BC15, H2BC21, HCRTR1, HES7, HIKESHI, HK2, HLA-E, HLA-G, HNRNPA0, HNRNPA1L2, HNRNPCL1, HNRNPUL2, HSD11B1L, HSP90AB1, HSPA1A, HYAL2, IER3, IFNLR1, IFT140,
IMPDH1, INTS12, IRS2, KCNJ4, KCNK4, KCNK7, KEAP1, KHDC4, KRTAP10-1, KRTCAP2, LARP1, LIAS, LSM10, LST1, LTB4R2, LYRM2, MAPKAP1, MARCHF5, MATR3, MCM10, MED27, MED31, MEN1, MIEN1, MRPL24,
MRPS28, MT2A, MTERF3, MTERF4, MUS81, MZF1, NBPF15, NDUFS3, NFATC2IP, NISCH, NME4, NPIPA5, NPIPB5, NSD1, NT5C, NUDT16L1, OGFOD1, OR10C1, OR1E2, OST4, PABIR1, PACS1, PALB2, PALM, PDCD6IP,
PDE12, PEX11B, PFDN4, PGPEP1, PI4KB, PIAS1, PIK3CA, PLEKHN1, PLIN2, PNRC2, POLQ, PPP1R3E, PRAMEF17, PRAMEF5, PRCC, PRICKLE1, PRPF39, PRRC2C, PSAT1, PSMF1, PUM1, PXN, PXYLP1, RAB23, RAC3,
RAD1, RAMP1, RANBP1, RBM15, RBM4, RCN2, RER1, REXO2, RFC1, RHPN1, RIF1, RNASEH2A, RPL13A, RPL26L1, SCNM1, SDHAF1, SENP1, SET, SFXN1, SGPP1, SKAP1, SLC25A19, SLC2A1, SLC35B2, SLC38A2,
SLC68A1, SMCHD1, SMG8, SMUG1, SNRPB2, SP1, SP2, SPATA31A5, SPDYE1, SREK1, SRXN1, STAMBP, STN1, STRA13, STUB1, SUDS3, SYVN1, TAS2R10, TBC1D28, TBL1XR1, TEPSIN, THAP3, TIGD1, TLCD1, TM2D2,
TM9SF2, TMEM240, TMEM39B, TMEM82, TMEM97, TNPO1, TPM4, TRAPPC2L, TRIM46, TRMT10C, TSC2, TSLIG1, TUBD1, TUFM, TUSC2, TXNDC17, UBE2J2, UBE2K, UBE2O, UBE4B, UGCG, UPF3A, USE1, USH1G, USP18,
VPS45, VPS4B, VPS54, VPS72, WBP1L, WDR48, WDR59, WDR83, WDR83OS, WDR86, WSB2, XYLT2, YBX3, YME1L1, ZBTB2, ZC3H3, ZEB2, ZNF335, ZNF469, ZNF551, ZNF688
